Set: KIF5B
Species: Homo sapiens
Database: Harmonizome dataset Pathway Commons Protein-Protein Interactions
Description: kinesin family member 5B.  (NCBI Entrez Gene Database, 3799)
Link: http://www.ncbi.nlm.nih.gov/gene/3799
Set type: interacting protein
Association: protein-protein associations from low-throughput or high-throughput protein-protein interaction data
Measurement: association by data aggregation

Genes (1486):
AARS1, ABCD1, ABI1, ABLIM1, ABO, ABR, ACACA, ACADVL, ACAP2, ACBD5, ACLY, ACOT11, ACOT8, ACP1, ACSF2, ACSL3, ACSL4, ACSL5, ACSS2, ACTA2, ACTB, ACTG1, ACTG2, ACTN1, ACTN2,
ACTN3, ACTN4, ACTR1A, ADAM10, ADAP1, ADD1, ADD3, ADK, ADRM1, AFDN, AFG3L2, AGK, AGPAT5, AGPS, AGR2, AHCY, AHNAK, AIDA, AIFM1, AIMP1, AIP, AKR7A2, AKT1, AKT1S1, ALAD,
ALDH18A1, ALDH1B1, ALDH1L2, ALDH2, ALYREF, ANAPC7, ANKFY1, ANKRD11, ANP32B, ANPEP, ANXA1, ANXA11, ANXA2, ANXA3, ANXA4, ANXA5, ANXA6, ANXA7, ANXA9, AP1B1, AP1G1, AP1M2, AP1S1, AP2A1, AP2A2,
AP2B1, AP2M1, AP3B1, AP3D1, AP3M1, AP3S1, APC, APEH, APEX1, APOL2, APPL2, ARAF, ARAP1, ARAP3, ARCN1, ARF1, ARF3, ARF4, ARF5, ARF6, ARFGEF1, ARFGEF2, ARFRP1, ARHGAP1, ARHGAP17,
ARHGAP18, ARHGAP35, ARHGAP4, ARHGAP8, ARHGDIB, ARHGEF1, ARHGEF10L, ARHGEF2, ARHGEF26, ARHGEF7, ARL1, ARL15, ARL2, ARL5A, ARL6IP1, ARL8A, ARL8B, ARPC3, ARRB1, ASAH1, ASPSCR1, ATAD1, ATAD3A, ATAD3C, ATG3,
ATG5, ATG7, ATL3, ATM, ATP1A1, ATP1A2, ATP1A3, ATP1A4, ATP2A1, ATP2A2, ATP2A3, ATP2B1, ATP2B2, ATP2B3, ATP2B4, ATP4A, ATP5F1B, ATP6V0C, ATP6V0D1, ATP6V1A, ATP6V1B2, ATP6V1C1, ATP6V1C2, ATP6V1D, ATP6V1E1,
ATP6V1G1, ATP6V1H, ATR, ATXN10, AURKB, AXIN1, B3GAT3, BABAM2, BAD, BAG6, BAIAP2, BAZ1A, BAZ1B, BCAP29, BCAP31, BCAR1, BCAR3, BCCIP, BECN1, BET1, BIN1, BLOC1S1, BLOC1S2, BLOC1S4, BLOC1S5,
BLOC1S6, BNIP1, BPNT1, BRAF, BRCC3, BUB3, BZW1, BZW2, C10orf90, C11ORF48, C11orf58, C1QBP, CAB39, CACYBP, CADPS2, CALM1, CALR, CAMK2D, CAND1, CANX, CAP1, CAPG, CAPN2, CAPZA1, CAPZA2,
CAPZB, CARD9, CARS1, CASK, CASP10, CASP3, CAST, CAT, CBS, CCAR1, CCDC22, CCDC50, CCND1, CCT2, CCT3, CCT4, CCT5, CCT6A, CCT7, CCT8, CD44, CD46, CD81, CD9, CDC23,
CDC37, CDC42, CDC42BPB, CDC42BPG, CDC42EP1, CDC42SE2, CDC5L, CDH1, CDH2, CDIPT, CDK1, CDK11A, CDK18, CDK4, CDK5, CENPV, CEP250, CEP85L, CERT1, CES2, CFL1, CFTR, CGN, CHD3, CHD4,
CHEK1, CHI3L1, CHMP1A, CHMP1B, CHMP2A, CHMP4B, CHMP5, CHMP6, CHP1, CIB1, CISD2, CKAP4, CKAP5, CKB, CLASP1, CLASP2, CLCN7, CLDN3, CLGN, CLIC1, CLINT1, CLN5, CLPB, CLPX, CLTA,
CLTC, CLTCL1, CNN2, CNOT10, CNOT11, CNOT3, CNOT9, CNPY3, COASY, COG1, COG3, COG4, COG5, COG6, COLGALT1, COMMD3, COMMD5, COPA, COPB1, COPB2, COPE, COPG1, COPG2, COPS2, COPS3,
COPS4, COPS5, COPS6, COPS7A, COPS7B, COPS8, COPZ1, CORO7, CPLX1, CPNE1, CPNE3, CPSF6, CPT1A, CRTC1, CSDE1, CSE1L, CSK, CSNK1A1, CSNK1D, CSNK2A2, CST4, CSTF3, CTNNA1, CTNNB1, CTNND1,
CTPS1, CTPS2, CTSA, CUL2, CUL3, CUL4A, CUL4B, CUX1, CYB5R4, CYFIP1, CYFIP2, CYRIA, CYRIB, CYTH1, CYTH2, CYTH3, DARS1, DARS2, DCAF7, DCTN2, DCTN3, DDB1, DDOST, DDX17, DDX39B,
DDX3X, DDX3Y, DDX4, DDX5, DENND4A, DFFA, DGKK, DGKQ, DHCR24, DHCR7, DHX15, DHX9, DIAPH1, DIDO1, DLST, DNAAF5, DNAJA1, DNAJA2, DNAJA3, DNAJB11, DNAJC9, DNM1, DNM1L, DNM2, DNM3,
DNMBP, DOCK1, DOCK5, DOCK6, DOCK8, DOP1B, DPYSL2, DRG1, DST, DSTN, DTNA, DTNB, DTNBP1, DTYMK, DUSP23, DUSP3, DYNC1H1, DYNC1I2, DYNC1LI1, DYNC1LI2, DYNLL1, DYNLRB1, ECPAS, ECSIT, EDARADD,
EEF1A1, EEF1A1P5, EEF1A2, EEF1D, EEF1G, EEF2, EFHD2, EFTUD2, EGFR, EHD1, EHD4, EIF2B1, EIF2B2, EIF2B3, EIF2B4, EIF2B5, EIF2D, EIF3B, EIF3D, EIF3F, EIF3G, EIF3H, EIF4A1, EIF4A2, EIF4E2,
EIF4G1, EIF4G3, ELL, ELMO1, ELMO2, ELMO3, ELP2, EMD, EML4, ENO1, EPB41, EPB41L1, EPB41L2, EPB41L5, EPCAM, EPHA2, EPHB2, EPS8, EPS8L2, EPS8L3, ERAP1, ERBB3, ERBIN, ERGIC1, ERGIC2,
ERGIC3, ERLIN1, ERLIN2, ESYT1, ESYT2, ETHE1, EXOC1, EXOC2, EXOC3, EXOC4, EXOC5, EXOC6, EXOC7, EXOC8, EXPH5, EZH2, EZR, FAF2, FAM53C, FANCD2, FANCI, FAR1, FAR2, FASN, FCSK,
FDFT1, FEN1, FERMT1, FGD3, FGD4, FIG4, FKBP8, FLII, FLNA, FLNB, FLNC, FLOT1, FNBP1L, FNTA, FNTB, FOXK1, FOXO3, FRMPD3, FUBP1, FUCA1, FUS, FYCO1, G3BP1, G6PD, GAA,
GADD45GIP1, GALC, GALK1, GAPDH, GAPVD1, GARS1, GART, GBA1, GBE1, GBF1, GCN1, GDI1, GDI2, GET3, GET4, GFPT1, GFPT2, GIGYF2, GLMN, GLYR1, GM2A, GMPS, GNA11, GNA12, GNA13,
GNAI1, GNAI2, GNAI3, GNAL, GNAO1, GNAQ, GNAS, GNAT3, GNB1, GNE, GNPAT, GOLGA7, GOLIM4, GOLPH3, GOLPH3L, GOLT1B, GOPC, GOSR1, GOSR2, GPA33, GPN1, GPRASP1, GPRC5A, GRB2, GRIPAP1,
GRK2, GRK3, GRTP1, GSK3B, GTF2I, GTPBP1, GYG1, GYS1, HADHA, HADHB, HARS1, HAT1, HAUS1, HAUS3, HAX1, HBD, HCFC1, HDAC4, HDAC7, HEATR3, HECTD1, HGS, HIP1, HIP1R, HLA-A,
HLA-B, HLA-C, HLA-DPA1, HLA-DPB1, HLA-DQA1, HLA-DQA2, HLA-DQB1, HLA-DQB2, HLA-DRA, HLA-DRB1, HLA-DRB3, HLA-DRB4, HLA-DRB5, HLA-H, HMGB1, HNRNPD, HNRNPF, HNRNPH1, HNRNPH2, HNRNPM, HNRNPR, HNRNPUL1, HOOK1, HOOK2, HSD17B4,
HSDL2, HSP90AA1, HSP90AA2P, HSP90AA4P, HSP90AB1, HSP90AB2P, HSP90AB4P, HSP90B1, HSPA1B, HSPA4, HSPA5, HSPA8, HSPA9, HSPD1, HTT, HUWE1, IARS1, IDH1, IDH2, IFIT5, IFRD1, IKBIP, IKBKB, IKBKE, IKBKG,
ILF3, ILK, ILKAP, IMMT, IMPDH2, IPCEF1, IPO4, IPO5, IPO7, IPO8, IPO9, IQGAP1, IQGAP2, IQGAP3, IRF9, IRS2, IST1, ITCH, ITGA2, ITGA3, ITGA6, ITGB1, ITGB2, ITGB4, ITPK1,
JAK1, JUP, KARS1, KCTD12, KDM1A, KHDRBS1, KHSRP, KIF11, KIF13B, KIF1A, KIF1B, KIF1C, KIF20B, KIF23, KIF2A, KIF4A, KIF5A, KIF5C, KIFC1, KLC1, KLC2, KLC3, KLC4, KNTC1, KPNB1,
KRAS, KRT4, KRT85, KSR1, KTN1, LAMP1, LAMP2, LAMTOR3, LANCL1, LAP3, LARP1, LARS1, LASP1, LBR, LCP1, LDHA, LDHB, LEMD3, LGALS3, LGALS4, LGMN, LGR5, LIMA1, LIMS1, LIN7C,
LLGL2, LMAN2, LMNA, LMNB1, LMO7, LPCAT1, LPCAT2, LRBA, LRCH4, LRP10, LRPPRC, LRRC57, LRRC59, LRRC8C, LRRFIP1, LSG1, LSR, LTN1, LYN, M6PR, MACC1, MAD2L1, MAGED2, MAN1B1, MAP1S,
MAP2K2, MAP2K3, MAP2K4, MAP3K2, MAP4, MAP7, MAPK1, MAPK13, MAPK14, MAPK3, MAPK7, MAPK8, MAPK8IP3, MAPKAPK2, MAPKAPK3, MAPRE1, MARCKS, MARCKSL1, MARK1, MARK2, MARK3, MARS1, MAST2, MAST3, MATR3,
MCCC1, MCM2, MCM4, MCM6, MEPCE, MINPP1, MOB1B, MOGS, MON1B, MON2, MOSPD2, MROH1, MSH2, MSN, MTA2, MTOR, MVB12A, MVP, MX1, MYH11, MYH14, MYH9, MYL12A, MYL12B, MYL6,
MYL6B, MYO18A, MYO1B, MYO1C, MYO1D, MYO1E, MYO1F, MYO6, MYO7B, MYOF, NAA15, NAAA, NACA, NADK, NADSYN1, NAGLU, NAP1L1, NAP1L4, NAPA, NAPG, NCAPG, NCKAP1, NCKAP1L, NCOA2, NCSTN,
NDRG1, NDUFS1, NEDD1, NEDD4, NEK6, NEK9, NEU1, NF1, NF2, NIBAN1, NIBAN2, NIPSNAP1, NIPSNAP2, NKIRAS2, NME2, NOMO1, NONO, NPM1, NRAS, NRBP1, NRDC, NRF1, NSDHL, NSF, NSMCE3,
NTPCR, NUCLEOLIN, NUDC, NUDT4, NUP160, NUP50, OCIAD2, OGDH, OGDHL, OLA1, OPLAH, OSBP, OSBPL10, OSBPL11, OSBPL3, OSBPL8, OTULINL, OXSR1, PABPC1, PABPC3, PABPC4, PACSIN2, PAICS, PAK4, PALM2AKAP2,
PARD3, PASK, PCBD1, PCBP1, PCBP2, PCMT1, PCNA, PCTP, PCYOX1, PDCD10, PDCD4, PDCD6, PDCD6IP, PDHA1, PDHB, PDIA3, PDIA6, PDS5A, PDS5B, PDXK, PDZD11, PDZD8, PFKFB2, PFKL, PFKM,
PFKP, PGAM1, PGAM5, PGD, PHACTR4, PHB1, PHB2, PHGDH, PHLDA2, PHLDA3, PHLDB1, PHLPP1, PICK1, PIGS, PIK3C2B, PIK3C3, PIK3R1, PIK3R4, PIN1, PIP, PIP4K2C, PITPNA, PITPNB, PITPNM1, PKLR,
PKM, PKN2, PKP2, PLA2G4A, PLA2G4B, PLAA, PLCB3, PLCD3, PLEC, PLEK2, PLEKHA1, PLEKHA2, PLEKHA5, PLEKHA7, PLEKHF2, PLEKHG3, PLEKHH1, PLEKHM2, PLIN3, PLLP, PLOD1, PLS1, PLS3, PLXNB2, PMF1,
PMPCA, POLD1, POLR2A, POLR2B, POTEE, PPA2, PPIA, PPIB, PPL, PPM1A, PPM1B, PPP1CA, PPP1CB, PPP1CC, PPP1R7, PPP1R9B, PPP2CA, PPP2CB, PPP2R1A, PPP2R1B, PPP2R2A, PPP2R2D, PPP4R3A, PPP4R3B, PPP5C,
PPT1, PRAF2, PRDX1, PRDX2, PRDX4, PRKAA1, PRKAB1, PRKACA, PRKACB, PRKAG1, PRKAR2A, PRKCA, PRKCD, PRKCI, PRKDC, PRMT1, PRMT5, PRPS2, PRR4, PRRC1, PSAP, PSEN1, PSIP1, PSMA2, PSMA4,
PSMA5, PSMB3, PSMB4, PSMB5, PSMB6, PSMB7, PSMC3, PSMC4, PSMC5, PSMC6, PSMD1, PSMD11, PSMD12, PSMD13, PSMD14, PSMD2, PSMD3, PSMD6, PSMD7, PSME1, PSPC1, PTER, PTGES2, PTGFRN, PTK2,
PTK2B, PTP4A1, PTPN1, PTPN14, PTPN23, PTPN6, PTPN9, PTPRA, PYGB, QARS, RAB10, RAB11A, RAB11B, RAB11FIP1, RAB11FIP2, RAB13, RAB14, RAB15, RAB17, RAB18, RAB19, RAB1A, RAB1B, RAB20, RAB21,
RAB23, RAB25, RAB2A, RAB33B, RAB35, RAB3GAP1, RAB3GAP2, RAB43, RAB5A, RAB5B, RAB5C, RAB6A, RAB7A, RAB8A, RAB9A, RABAC1, RABEP1, RABGAP1, RABL2A, RABL3, RABL6, RAC1, RAC2, RACGAP1, RACK1,
RAF1, RALA, RALB, RAN, RANBP1, RANBP17, RANBP2, RANGAP1, RAP1A, RAP1GDS1, RAP2B, RAPGEF2, RAPGEF4, RARS1, RASL11A, RASSF8, RB1, RBBP4, RBX1, RCC2, RDX, REEP1, REPS1, RGPD4, RHEB,
RHOA, RHOC, RHOF, RHOG, RHOT1, RHOT2, RIC8A, RIF1, RIGI, RIMS1, RIN1, RINT1, RMC1, RMND1, RNF168, RNF20, RNH1, RNPEP, ROCK1, ROCK2, RPA1, RPA2, RPA3, RPLP0, RPN1,
RPN2, RPRD1B, RPS6KA1, RPS6KA2, RPS6KA3, RPS6KA4, RPS6KA5, RPSA, RRAS, RRAS2, RRBP1, RRM1, RSF1, RSU1, RTN3, RUBCN, RUBCNL, RUFY1, RUSC1, RUVBL1, RUVBL2, S100A9, SACM1L, SAMHD1, SAR1A,
SAR1B, SARNP, SART3, SCAMP1, SCAMP2, SCAMP3, SCAMP4, SCARB2, SCCPDH, SCFD1, SCFD2, SCP2, SCYL1, SDF4, SDHA, SEC22B, SEC23A, SEC23B, SEC24B, SEC24C, SEC31A, SEC61A1, SEC61B, SEC61G, SEC63,
SEL1L, SELENBP1, SEPTIN10, SEPTIN11, SEPTIN14, SEPTIN2, SEPTIN7, SEPTIN8, SEPTIN9, SERBP1, SERPINA12, SERPINB1, SERPINB6, SERPINB8, SERPINH1, SET, SETD3, SF3A1, SFN, SFPQ, SFT2D2, SFT2D3, SFXN1, SFXN3, SGK3,
SGPL1, SGTA, SH2D3A, SH3BP1, SH3GL2, SH3GLB1, SH3GLB2, SHB, SHD, SHROOM2, SIGMAR1, SIRT7, SKP1, SLC1A5, SLC25A1, SLC25A12, SLC25A13, SLC25A24, SLC25A3, SLC25A33, SLC25A5, SLC25A6, SLC30A9, SLC3A2, SLC7A5,
SLK, SMAD2, SMAD4, SMARCB1, SMC1A, SMC2, SMC3, SMC4, SMG1, SNAP23, SNAP25, SNAP29, SNAPIN, SNF8, SNPH, SNRPA, SNTB2, SNX1, SNX12, SNX13, SNX14, SNX15, SNX17, SNX2, SNX27,
SNX3, SNX4, SNX5, SNX6, SNX7, SNX8, SNX9, SORBS1, SPAG17, SPART, SPATA7, SPC25, SPECC1L, SPTAN1, SPTBN1, SPTLC1, SQOR, SRGAP2, SRP14, SRP54, SRP68, SRP72, SRP9, SRPK1, SRPRA,
SSRP1, ST13P4, STAG1, STAM, STAMBPL1, STARD10, STARD5, STARD7, STAT1, STAT3, STAT5A, STAT5B, STAT6, STAU1, STEAP3, STIP1, STK38, STK39, STOML2, STRN3, STX12, STX16, STX17, STX18, STX1A,
STX3, STX4, STX5, STX7, STXBP2, STXBP3, STXBP5, SUN2, SUPT16H, SURF4, SWAP70, SYBU, SYK, SYNCRIP, SYNE2, SYNJ2BP, TAF1, TAGLN2, TALDO1, TAOK1, TAOK3, TAP1, TAP2, TARS1, TBC1D1,
TBC1D10B, TBC1D15, TBC1D17, TBC1D4, TBC1D9B, TCP1, TEC, TECPR1, TECR, TELO2, TFG, TFRC, TGFBRAP1, TIAM1, TIMM50, TJP1, TJP2, TKFC, TLN1, TLN2, TM9SF1, TMED1, TMED10, TMEM109, TMEM33,
TMOD2, TMOD3, TMPO, TNFAIP8, TNFRSF10D, TNK1, TNPO1, TNPO2, TOM1, TOP2B, TP53BP2, TP53I3, TPD52, TPD52L2, TPM3, TPP1, TPT1, TPX2, TRAK1, TRAP1, TRAPPC3, TRAPPC4, TRAPPC5, TRIM24, TRIM25,
TRIM26, TRIM28, TRIP11, TRIP13, TRRAP, TSC1, TSC2, TSG101, TSLIG3B, TSPAN8, TTC19, TTC39B, TTI1, TUBA1A, TUBA1C, TUBAL3, TUBB, TUBB1, TUBB2A, TUBB3, TUBB4A, TUBB4B, TUBB6, TUBB8, TUBGCP2,
TUFM, TWF1, TXLNA, TXLNG, UBA1, UBA7, UBB, UBC, UBE2N, UBE2O, UBE3C, UBQLN1, UBQLN2, UBXN1, UCHL3, UCK2, UHRF1, ULK3, UNC45A, UNC93B1, UQCRC2, URGCP, USE1, USH1C, USO1,
USP15, USP8, USP9X, USPL1, UTP18, UTRN, UVRAG, VAC14, VAMP3, VAMP7, VAMP8, VAPA, VAPB, VARS1, VASP, VAV2, VCP, VDAC1, VDAC2, VHL, VIM, VIPAS39, VPS11, VPS16, VPS18,
VPS25, VPS26A, VPS28, VPS29, VPS33A, VPS33B, VPS35, VPS36, VPS37B, VPS39, VPS45, VPS4A, VPS4B, VPS51, VPS52, VPS54, VRK1, VSNL1, VTA1, VTI1A, WASF2, WASH2P, WASHC2A, WASHC2C, WASHC3,
WASHC4, WASHC5, WASL, WDFY1, WDFY3, WDR11, WDR6, WDR77, WLS, WNK1, WWP1, XPO1, XPO4, XPO5, XPO7, XPOT, XRCC4, XRCC5, XRCC6, YIF1A, YKT6, YWHAB, YWHAE, YWHAG, YWHAH,
YWHAQ, YWHAZ, ZBTB8B, ZC3H15, ZFP36L2, ZFPL1, ZFYVE1, ZMPSTE24, ZW10, ZWILCH, ZWINT
